Organism: Rattus norvegicus
Source: Gene Ontology annotations
Aspect: molecular function
Evidence codes: IEA electronic annotation; ISO sequence orthology; ISS sequence or structural similarity

Genes annotated directly (2):
- Baat (bile acid CoA:amino acid N-acyltransferase): enables, IEA; ISO
- Acot8 (acyl-CoA thioesterase 8): enables, ISS; IEA; ISO

Genes annotated directly: enables, IEA (7):
Acot12, Acot2, Acot1, Acot7, Acaa2, Them4, Olah

GO term: medium-chain fatty acyl-CoA hydrolase activity
Catalysis of the reaction: a medium-chain fatty acyl-CoA + H2O = a medium-chain fatty acid + CoA + H+. A medium-chain fatty acid has an aliphatic tail containing 6 to 12 carbons.
Identifier: GO:0052815
Parent terms: is a fatty acyl-CoA hydrolase activity
